NRXN2
Homo sapiens, Harmonizome dataset Pathway Commons Protein-Protein Interactions

neurexin 2. This gene encodes a member of the neurexin gene family. The products of these genes function as cell adhesion molecules and receptors in the vertebrate nervous system. These genes utilize two promoters. The majority of transcripts are produced from the upstream promoter and encode alpha-neurexin isoforms while a smaller number of transcripts are produced from the downstream promoter and encode beta-neuresin isoforms. The alpha-neurexins contain epidermal growth factor-like (EGF-like) sequences and laminin G domains, and have been shown to interact with neurexophilins. The beta-neurexins lack EGF-like sequences and contain fewer laminin G domains than alpha-neurexins. Alternative splicing and the use of alternative promoters may generate thousands of transcript variants (PMID: 12036300, PMID: 11944992).[provided by RefSeq, Jun 2010] (NCBI Entrez Gene Database, 9379)

Link: http://www.ncbi.nlm.nih.gov/gene/9379
Set type: interacting protein
Association: protein-protein associations from low-throughput or high-throughput protein-protein interaction data
Measurement: association by data aggregation

Genes (6):
- AFDN (afadin, adherens junction formation factor)
- DDX24 (DEAD-box helicase 24)
- MACF1 (microtubule actin crosslinking factor 1)
- MAPK6 (mitogen-activated protein kinase 6)
- NLGN1 (neuroligin 1)
- NLGN2 (neuroligin 2)
